Organism: Macaca mulatta
Source: Gene Ontology annotations
Aspect: molecular function
Evidence codes: IEA electronic annotation

Genes annotated directly (2):
- TRHDE (thyrotropin releasing hormone degrading enzyme): enables, IEA
- PGPEP1: enables, IEA

GO term: pyroglutamyl-peptidase activity
Catalysis of the release of the N-terminal pyroglutamyl group from a peptide or protein.
Identifier: GO:0016920
Parent terms: is a cysteine-type peptidase activity; is a omega peptidase activity
